Hot Flashes
Homo sapiens, Harmonizome dataset CTD Gene-Disease Associations

Link: http://ctdbase.org/detail.go?type=disease&acc=MESH:D019584
Set type: disease
Association: gene-disease associations by manual literature curation
Measurement: association by literature curation

Genes (474):
PGR LHB ARC PRL TFF1 IGF1R FSHB ESR1 ESR2 VWF GAL OSBPL1A TNF HMGCS1 ATXN3 HTR2C HSP90AA1 ATP5F1B GFAP GSK3B IGFBP2 CKB LMOD1 CCN3 SEMA3F
NR3C1 GOT1 MKI67 TAGLN TK1 KLK3 VCAM1 OLFML3 ASPH PPL CYP3A4 PDZK1 PNLIPRP1 KCNH2 SERPINE1 CALR CKS1B TIMP3 PENK HSD11B2 CGA COL6A3 CYP3A5 CCNA2 MAPK3
MFAP2 PKD1 RACGAP1 CLDN4 EGFR MAPK1 PER1 TP53 IL6 VEGFA CCND1 HSPB8 IFI35 SATB1 PEMT CCL5 C3 SOX9 PIM3 COL15A1 SMTN TMPO KCNJ5 PDLIM3 PLPP3
CTNNB1 FGD4 KCNJ3 RAI14 KCNJ6 NPM1 AKT1 COX7B FST PIM1 FADD CDKN1B MBD1 ZYX SDK1 CRY1 BCL2 HSPA5 SERPINI1 SLC6A4 COL1A1 CCL2 CRP COL26A1 TSC22D3
CDC6 HPCAL1 TRPV6 LRRFIP1 LSS ITPR1 FBLN2 MAPK11 TOP2A BAD G6PD IL1B NOTCH1 ZFP36 PCNA PHLDA1 CLU HSD3B1 HMGB1 FGF2 TM4SF1 INHA AGR2 CYP2C8 PCBP3
SMTNL2 ATG2B TMEM132A KCNJ8 SQLE ADORA1 STAT2 ILK CHORDC1 CNN1 SORL1 PAK1 JUND LY6E IRF9 IGF1 OXTR EIF2AK2 RAB31 TUBA3C HSD11B1 ART5 MIR93 IFITM1 ESRRA
PA2G4 GAD2 CCNE1 TCF19 MAP1B ACTA2 ELF3 CYP17A1 CAT PRPF6 FKBPL NR2F1 SHCBP1 HTR2A CASP3 DCLK1 NR5A1 HSD17B3 SPAG5 CYBA ANLN NUF2 SERPING1 PSRC1 MX1
RPS6KA3 PTCH1 FMO5 GH1 QTRT1 FBXO11 CBFA2T3 EPB41L2 ADAM17 IRS1 IGF2 MAPK14 INHBB CCND3 MAPK8 PRPF18 PAK1IP1 TFPI AHNAK HOMER1 COL3A1 BCL3 SLC2A4 MYBL2 HOXA11
GLUD1 DNMBP LDB2 WDR19 E2F6 BDNF RPL6 CYP2C9 ALPL SOCS3 INS CREB1 KLHL24 ABCC1 FAM110C GPSM1 CSHL1 BTK YWHAE SGK1 NUPR1 IFNG ATP2B1 FHL2 HOXA10
ALCAM WNT5A LPIN1 GNB4 DNAJC3 NDRG2 CKM CYP4B1 AKAP8 COMMD3 GDF9 BICD2 PRMT7 CYP19A1 CASP9 BCL2L1 PROM1 MCM7 SOD1 ATP5F1A SLC29A1 STAT5A IGFBP6 CD44 HTR1B
FBN1 COL18A1 BMP7 FOS EFNB3 SESN1 S100A14 SH3YL1 BIRC5 SQSTM1 PTGS2 EFNA1 TUBB3 EFNA5 EPHA7 OSR2 TFCP2L1 DLGAP4 ARPC4 RALGAPA1 MAP1A KIF2C UGCG DES ABCB1
TIPARP SCAF11 PECAM1 SLC39A11 FADS1 TAF9 JADE1 MRPL49 KLF5 STC2 CACNB3 EIF4E FZR1 PLLP BMP2K EHD2 SBK1 WAS GJB2 IGFBP4 PFDN5 SDC3 HOMER2 IPO4 THBD
LDHB COL4A1 ABCC2 RECQL RNASET2 GIPC1 SLC44A4 SMOC1 MTOR BIRC3 NUSAP1 EEF1A1 GRN FAIM AP1G1 TOX3 ALPP NR3C2 DCN INSL3 CYCS PARVA ZFPM1 RETREG1 SYNPO
UBTF SPRED1 IQGAP3 NMI ASRGL1 ITGB3 FABP3 APP GALNT10 EPHA4 SRD5A1 SLC11A2 CCN2 NFKBIA TUBA8 RBM14 CYP26A1 AR GHR KLF9 EGR1 CYP11A1 CD81 NNAT FADS2
CYP2C19 CYP24A1 NTRK2 HDAC1 HNF4A PPP1R2 HIBCH CDC14B PCLAF CLMN CXXC5 PPP1R1A GAD1 GSN ELOVL6 HMGB2 FOXO1 SELENOP IFI6 FANCC DEK UCK2 ASGR1 CRHR2 KISS1
HSPA4 ATF2 EDN1 MGP TFRC PLEC RUNX1T1 DDAH2 ARG2 AACS NEXN MACF1 TARS1 MBNL1 SPINK1 CEBPB CENPU LMNA PGM3 PFN1 PDLIM2 AP1S1 ANGPTL2 HNRNPAB TMSB15B
DRG2 NOS2 PPARGC1A BAX FKBP1B MAP1LC3A FOXP3 ODC1 OAS1 SARDH JUN STAR RHOB AURKB MBP SPC24 INHBA IL4R AGT SLC15A2 PRLR SLC2A3 F2R OXT MMP14
RRS1 SYNJ2 TSPAN8 FKBP5 CA2 NOP56 SOD2 MIR186 CTSL EFNB1 HSPB1 HEPH NID2 PTPRO RHOQ EFHD1 NOS3 CXCL10 CYP1A1 NFE2L1 EVI2A INMT OLFM1 SEMA3C SET
IGFBP5 PDGFA SPARC HDAC5 EDNRA DICER1 GLI1 GPSM2 CAPRIN1 TMT1A ZNF106 ALOX12P2 CTSW LRG1 PPIB STEAP4 DUSP8 DSC2 GSR ACSS2 KDELR3 TNNC1 FSHR CEBPD
